Adenomatous Polyposis Coli
Homo sapiens, Comparative Toxicogenomics Database

Identifier: MESH:D011125

Marker or mechanism genes (15):
- AKT1 (AKT serine/threonine kinase 1): PMID 17942926
- APC (APC regulator of Wnt signaling pathway): PMID 11040535, 11420398, 11588890, 11766074, 12394442
- CD44 (CD44 molecule (IN blood group)): PMID 28255344
- CYP26A1 (cytochrome P450 family 26 subfamily A member 1): PMID 16885356
- EGFR (epidermal growth factor receptor): PMID 25200834
- F5 (coagulation factor V): PMID 25200834
- GREM1 (gremlin 1, DAN family BMP antagonist): PMID 22561515
- ITIH4 (inter-alpha-trypsin inhibitor heavy chain 4): PMID 25200834
- LRG1 (leucine rich alpha-2-glycoprotein 1): PMID 25200834
- MCC (MCC regulator of Wnt signaling pathway): PMID 8071957
- MSH3 (mutS homolog 3): OMIM 617100
- MUTYH (mutY DNA glycosylase): PMID 15987719
- NTHL1 (nth like DNA glycosylase 1): PMID 25938944
- PTGS2 (prostaglandin-endoperoxide synthase 2): PMID 17942926
- SOD2 (superoxide dismutase 2): PMID 12907644

Therapeutic target genes (1):
- FMO3 (flavin containing dimethylaniline monoxygenase 3): PMID 17559352
